Organism: Rattus norvegicus
Source: Gene Ontology annotations
Aspect: molecular function
Evidence codes: IEA electronic annotation; TAS traceable author statement

Genes annotated directly (2):
- Grm1: enables, TAS PMID:12514208; IEA
- Grm5: enables, TAS PMID:12514208; TAS PMID:15758184; IEA

GO term: PLC activating G protein-coupled glutamate receptor activity
A G protein-coupled receptor that binds glutamate and is linked to the inositol 1,4,5-trisphosphate/calcium signaling system.
Identifier: GO:0001639
Synonyms: phospholipase C activating metabotropic glutamate receptor activity; PLC activating G-protein coupled glutamate receptor activity; PLC activating metabotropic glutamate receptor activity
Parent terms: is a G protein-coupled glutamate receptor activity
